# t cell receptor signaling pathway

Organism: Homo sapiens
Source: Harmonizome dataset KEGG Pathways
Set type: pathway
Association: protein-pathway associations from curated pathways
Measurement: association by literature curation

A series of molecular signals initiated by the cross-linking of an antigen receptor on a T cell. (Gene Ontology, GO_0050852)

Genes (92):
- AKT1 (AKT serine/threonine kinase 1)
- VAV1 (vav guanine nucleotide exchange factor 1)
- IL4 (interleukin 4)
- RHOA (ras homolog family member A)
- IFNG (interferon gamma)
- PTPRC (protein tyrosine phosphatase receptor type C)
- MAP3K8 (mitogen-activated protein kinase kinase kinase 8)
- PAK2 (p21 (RAC1) activated kinase 2)
- NFKB2 (nuclear factor kappa B subunit 2)
- IL2 (interleukin 2)
- NFKBIE (NFKB inhibitor epsilon)
- FOS (Fos proto-oncogene, AP-1 transcription factor subunit)
- BCL10 (BCL10 immune signaling adaptor)
- PDK1 (pyruvate dehydrogenase kinase 1)
- GRB2 (growth factor receptor bound protein 2)
- IL5 (interleukin 5)
- NCK2 (NCK adaptor protein 2)
- PAK5 (p21 (RAC1) activated kinase 5)
- IKBKG (inhibitor of nuclear factor kappa B kinase regulatory subunit gamma)
- CD40LG (CD40 ligand)
- PPP3R2 (protein phosphatase 3 regulatory subunit B, beta)
- CDC42 (cell division cycle 42)
- MALT1 (MALT1 paracaspase)
- PDCD1 (programmed cell death 1)
- SOS2 (SOS Ras/Rho guanine nucleotide exchange factor 2)
- NFATC4 (nuclear factor of activated T cells 4)
- PAK1 (p21 (RAC1) activated kinase 1)
- CTLA4 (cytotoxic T-lymphocyte associated protein 4)
- PAK4 (p21 (RAC1) activated kinase 4)
- CBLB (Cbl proto-oncogene B)
- CHUK (component of inhibitor of nuclear factor kappa B kinase complex)
- NFATC3 (nuclear factor of activated T cells 3)
- CD28 (CD28 molecule)
- ZAP70 (zeta chain of T cell receptor associated protein kinase 70)
- PAK3 (p21 (RAC1) activated kinase 3)
- CD3G (CD3 gamma subunit of T-cell receptor complex)
- CBLC (Cbl proto-oncogene C)
- LCK (LCK proto-oncogene, Src family tyrosine kinase)
- PIK3CB (phosphatidylinositol-4,5-bisphosphate 3-kinase catalytic subunit beta)
- PIK3R1 (phosphoinositide-3-kinase regulatory subunit 1)
- PIK3CA (phosphatidylinositol-4,5-bisphosphate 3-kinase catalytic subunit alpha)
- CD8A (CD8 subunit alpha)
- CD247 (CD247 molecule)
- VAV2 (vav guanine nucleotide exchange factor 2)
- CD3D (CD3 delta subunit of T-cell receptor complex)
- PIK3R5 (phosphoinositide-3-kinase regulatory subunit 5)
- PPP3CB (protein phosphatase 3 catalytic subunit beta)
- LAT (linker for activation of T cells)
- VAV3 (vav guanine nucleotide exchange factor 3)
- CD3E (CD3 epsilon subunit of T-cell receptor complex)
- PIK3CD (phosphatidylinositol-4,5-bisphosphate 3-kinase catalytic subunit delta)
- PIK3CG (phosphatidylinositol-4,5-bisphosphate 3-kinase catalytic subunit gamma)
- CD8B (CD8 subunit beta)
- PIK3R2 (phosphoinositide-3-kinase regulatory subunit 2)
- LCP2 (lymphocyte cytosolic protein 2)
- CDK4 (cyclin dependent kinase 4)
- PPP3CC (protein phosphatase 3 catalytic subunit gamma)
- SOS1 (SOS Ras/Rac guanine nucleotide exchange factor 1)
- CD4 (CD4 molecule)
- AKT2 (AKT serine/threonine kinase 2)
- PLCG1 (phospholipase C gamma 1)
- JUN (Jun proto-oncogene, AP-1 transcription factor subunit)
- TEC (tec protein tyrosine kinase)
- RASGRP1 (RAS guanyl releasing protein 1)
- TNF (tumor necrosis factor)
- NFKBIB (NFKB inhibitor beta)
- NFKBIA (NFKB inhibitor alpha)
- CARD11 (caspase recruitment domain family member 11)
- CBL (Cbl proto-oncogene)
- AKT3 (AKT serine/threonine kinase 3)
- PAK6 (p21 (RAC1) activated kinase 6)
- HRAS (HRas proto-oncogene, GTPase)
- IL10 (interleukin 10)
- NCK1 (NCK adaptor protein 1)
- PRKCQ (protein kinase C theta)
- ICOS (inducible T cell costimulator)
- IKBKB (inhibitor of nuclear factor kappa B kinase subunit beta)
- PPP3CA (protein phosphatase 3 catalytic subunit alpha)
- NFATC1 (nuclear factor of activated T cells 1)
- NFAT5 (nuclear factor of activated T cells 5)
- FYN (FYN proto-oncogene, Src family tyrosine kinase)
- PPP3R1 (protein phosphatase 3 regulatory subunit B, alpha)
- CSF2 (colony stimulating factor 2)
- KRAS (KRas proto-oncogene, GTPase)
- MAP3K14 (mitogen-activated protein kinase kinase kinase 14)
- PTPN6 (protein tyrosine phosphatase non-receptor type 6)
- NFKB1 (nuclear factor kappa B subunit 1)
- ITK (IL2 inducible T cell kinase)
- NFATC2 (nuclear factor of activated T cells 2)
- GRAP2 (GRB2 related adaptor protein 2)
- NRAS (NRAS proto-oncogene, GTPase)
- PIK3R3 (phosphoinositide-3-kinase regulatory subunit 3)

Link: http://www.genome.jp/kegg/pathway/hsa/hsa04660.html
